Organism: Mus musculus
Source: Alliance of Genome Resources disease annotations
Evidence codes: IEA electronic annotation

Associated genes (1):
- Nit1 (nitrilase 1): implicated via orthology, IEA based on NIT1 (Hsa)

Disease: brain small vessel disease 4
A brain small vessel disease characterized by schemic and/or hemorrhagic events in the brain that result in neurologic symptoms and deficits, progressive movement disorders, gait abnormalities, dysarthria, and cognitive decline that has material basis in homozygous or compound heterozygous mutation in the NIT1 gene on chromosome 1q23.
Identifier: DOID:0061234
Synonyms: BSVD4
Parent terms: is a autosomal recessive disease; is a brain small vessel disease
